H3K4me3_Breast Myoepithelial Cells (part 3 of 3)
Homo sapiens, Harmonizome dataset Roadmap Epigenomics Histone Modification Site Profiles

Set type: histone modification site profile
Association: gene-histone modification site profile associations by modification of histone near gene in cell or tissue
Measurement: histone DNA-binding by ChIP-seq

Genes, continued:
RAD1, RAD17, RAD21L1, RAD51, RAD51AP1, RAD51AP2, RAD51D, RAD52, RAD54B, RAD54L, RAD9A, RADX, RAET1G, RAET1K, RAET1L, RAI14, RALB, RALBP1, RALYL, RAMAC, RAMP1, RAMP2, RAMP3, RANBP1, RANBP10,
RANBP3, RANBP3L, RANGAP1, RANGRF, RAP1GDS1, RAP2A, RAPGEF2, RAPGEF5, RAPGEF6, RAPGEFL1, RARG, RASA1, RASA4, RASD1, RASD2, RASEF, RASGEF1A, RASGRF2, RASGRP1, RASL10B, RASL11B, RASSF2, RASSF4, RAVER1, RAX,
RB1CC1, RBAK, RBAK-RBAKDN, RBBP4, RBBP5, RBFA, RBFOX2, RBKS, RBL1, RBL2, RBM11, RBM12B, RBM12B-AS1, RBM18, RBM19, RBM24, RBM34, RBM42, RBM43, RBM47, RBM48, RBM7, RBM8A, RBMX2, RBP1,
RBP4, RBPMS2, RBSN, RBX1, RCBTB1, RCC1L, RCCD1, RCE1, RCN2, RCN3, RCOR1, RCOR2, RCOR3, RCSD1, RDH13, RDH5, RDM1, RECQL, RECQL4, RECQL5, REEP2, REEP4, RELA, RELB, RELL1,
RELL2, RELN, REM1, REM2, RER1, REREP3, RERG, RET, RETREG3, RETSAT, REV1, REV3L, REXO4, RFC1, RFC2, RFC3, RFC4, RFC5, RFK, RFNG, RFPL2, RFT1, RFTN1, RFTN2, RFWD3,
RFX1, RFX3, RFX4, RFX5, RFX6, RFX7, RFX8, RGCC, RGL2, RGN, RGS10, RGS11, RGS2, RGS22, RGS5, RGS7, RGS7BP, RGS9, RGS9BP, RHBDD1, RHBDL2, RHBG, RHEBL1, RHNO1, RHOBTB1,
RHOBTB3, RHOD, RHOG, RHOQ, RHOT1, RHOV, RHPN1, RIBC2, RIC3, RIC8A, RIC8B, RICTOR, RIDA, RILPL2, RIMKLA, RIMOC1, RIMS1, RIMS3, RIN2, RING1, RIOK1, RIOK2, RIOX2, RIPK2, RIPOR2,
RIPPLY2, RIPPLY3, RITA1, RMI2, RMND5A, RMND5B, RNASE4, RNASEH1, RNASEL, RNASET2, RND1, RND2, RNF113A, RNF121, RNF135, RNF139, RNF144A, RNF157, RNF175, RNF180, RNF181, RNF187, RNF20, RNF207, RNF214,
RNF25, RNF32, RNF32-DT, RNF34, RNGTT, RNLS, RNMT, RNPC3, RNU6ATAC, RO60, ROCK1P1, ROM1, ROMO1, ROPN1L, RORC, RPA1, RPA2, RPAIN, RPAP1, RPAP2, RPE, RPF1, RPF2, RPIA, RPL23AP7,
RPL23AP82, RPL26L1, RPL39L, RPL7, RPL7A, RPP25, RPP25L, RPP30, RPP38-DT, RPP40, RPPH1, RPS21, RPS23, RPS25, RPS5, RPS6KA6, RPS6KB1, RPS6KC1, RPUSD1, RPUSD4, RRAGC, RRAGD, RRM1, RRM2, RRM2B,
RRN3, RRP7BP, RRP9, RSAD2, RSF1, RSPH1, RSPH14, RSPH3, RSPH4A, RSPO4, RSPRY1, RSU1, RTF2, RTKN2, RTL10, RTL5, RTL6, RTL8A, RTL8C, RTN4IP1, RTN4R, RTN4RL1, RTP4, RTRAF, RTTN,
RUFY2, RUNDC3A, RUNDC3B, RUSC1, RUSC1-AS1, RUSF1, RWDD2A, RWDD2B, RWDD4, RXFP3, RXFP4, RXRG, RXYLT1, RYBP, RYR1, RYR3, S100PBP, S1PR1, S1PR3, SAC3D1, SACK1A, SACM1L, SACS, SAFB, SAFB2,
SAMD1, SAMD12, SAMD14, SAMD4A, SAMD9, SAMM50, SAMTOR, SANBR, SAP130, SAP30, SAP30BP, SAP30L, SAPCD2, SAR1B, SARM1, SARNP, SARS2, SART3, SASS6, SAT2, SAXO6, SAYSD1, SBDS, SBDSP1, SBF2,
SC5D, SCAI, SCAMP1, SCAMP2, SCAMP4, SCAMP5, SCAND3, SCAP, SCARA3, SCARF2, SCARNA13, SCARNA17, SCCPDH, SCD, SCD5, SCFD1, SCG5, SCIN, SCLY, SCMH1, SCN1B, SCN2B, SCN3B, SCN4B, SCN5A,
SCN8A, SCN9A, SCNM1, SCNN1B, SCO1, SCPEP1, SCRG1, SCRN3, SCUBE2, SCUBE3, SCYL3, SDF2, SDF2L1, SDHAF2, SDHAF4, SDHAP1, SDHAP2, SDHAP3, SDHD, SDK1, SDK2, SDR16C5, SDR39U1, SDR42E1, SDSL,
SEC11C, SEC14L5, SEC22A, SEC22C, SEC23A, SEC24A, SEC61A2, SEC61B, SEH1L, SEL1L3, SELENOF, SELENOI, SELENON, SELENOT, SEMA4B, SEMA4F, SEMA5B, SEMA6C, SENP1, SENP2, SENP7, SEPHS1, SEPSECS, SEPTIN10, SEPTIN11,
SEPTIN3, SEPTIN5, SEPTIN6, SEPTIN7P2, SEPTIN7P9, SEPTIN9, SERAC1, SERF2, SERGEF, SERHL, SERHL2, SERINC5, SERP2, SERPINB13, SERPINB9, SERPINE2, SERPINI1, SERTM1, SESN1, SETBP1, SETD2, SETD3, SETD6, SETD9, SETDB1,
SETDB2, SEZ6L, SF3A2, SF3B2, SF3B5, SFMBT1, SFR1, SFRP2, SFRP5, SFT2D1, SFXN1, SFXN2, SFXN4, SGCB, SGCD, SGF29, SGMS1, SGO1, SGO2, SGPP2, SGSH, SGSM3, SGTB, SH2B1, SH2D4A,
SH3BGRL2, SH3GL2, SH3GL3, SH3KBP1, SH3PXD2B, SHARPIN, SHBG, SHC1, SHC2, SHCBP1, SHE, SHFL, SHISA2, SHISA3, SHISA8, SHISAL2A, SHISAL2B, SHMT1, SHOC2, SHOX2, SHPK, SHPRH, SHQ1, SHROOM1, SHROOM2,
SIDT2, SIGIRR, SIKE1, SIL1, SIM2, SIMC1, SIPA1, SIPA1L3, SIRAL1, SIRT2, SIRT3, SIRT5, SIRT6, SIVA1, SIX3, SKA1, SKA3, SKAP1, SKIC3, SKIC8, SKIL, SKP2, SLAIN1, SLAIN2, SLC10A7,
SLC12A2, SLC12A8, SLC12A9, SLC13A5, SLC15A2, SLC15A3, SLC16A1, SLC16A10, SLC16A12, SLC16A13, SLC16A2, SLC16A5, SLC16A6, SLC17A5, SLC18B1, SLC19A1, SLC19A3, SLC1A3, SLC1A4, SLC22A15, SLC22A17, SLC22A3, SLC22A4, SLC24A3, SLC25A12,
SLC25A13, SLC25A14, SLC25A15, SLC25A16, SLC25A17, SLC25A19, SLC25A21, SLC25A23, SLC25A24, SLC25A25, SLC25A32, SLC25A39, SLC25A40, SLC25A42, SLC25A44, SLC25A46, SLC25A48, SLC25A5-AS1, SLC25A51, SLC25A6, SLC26A11, SLC26A2, SLC26A6, SLC27A1, SLC27A2,
SLC27A4, SLC29A1, SLC29A2, SLC29A3, SLC2A10, SLC2A13, SLC2A4, SLC2A6, SLC2A8, SLC30A1, SLC30A10, SLC30A2, SLC30A4, SLC30A6, SLC30A7, SLC31A1, SLC33A2, SLC34A2, SLC35A1, SLC35A2, SLC35A3, SLC35A4, SLC35B1, SLC35B3, SLC35B4,
SLC35D2, SLC35D3, SLC35D4, SLC35E1, SLC35E2A, SLC35E2B, SLC35F1, SLC35F3, SLC35F4, SLC35F6, SLC35G1, SLC35H1, SLC36A4, SLC37A2, SLC37A4, SLC38A10, SLC38A11, SLC38A12, SLC38A3, SLC38A6, SLC38A7, SLC38A9, SLC39A1, SLC39A11, SLC39A8,
SLC39A9, SLC40A1, SLC41A1, SLC43A2, SLC44A2, SLC44A3, SLC46A2, SLC46A3, SLC47A1, SLC48A1, SLC49A3, SLC49A4, SLC4A11, SLC4A3, SLC4A4, SLC4A8, SLC50A1, SLC52A1, SLC52A2, SLC52A3, SLC5A6, SLC5A8, SLC60A1, SLC60A2, SLC66A1,
SLC66A1LP, SLC67A2, SLC68A1, SLC6A1, SLC6A11, SLC6A20, SLC6A4, SLC75A1, SLC7A2, SLC7A3, SLC7A6OS, SLC8B1, SLC9A2, SLC9A6, SLC9A7P1, SLC9A9, SLC9B1, SLC9D1, SLCO4A1, SLCO4C1, SLF1, SLFN11, SLFN12, SLFN12L, SLFN13,
SLFN5, SLIRP, SLIRP-OT1, SLIT2, SLITRK2, SLITRK3, SLITRK5, SLMAP, SLX4, SMAD1, SMAD6, SMAGP, SMAP1, SMARCAD1, SMARCAL1, SMARCC2, SMARCD3, SMARCE1, SMC1A, SMC1B, SMC2, SMC5, SMC6, SMCO4, SMCR8,
SMDT1, SMG7, SMG7-AS1, SMG8, SMG9, SMIM10, SMIM11, SMIM15, SMIM20, SMIM24, SMIM26, SMIM29, SMIM43, SMIM5, SMIM7, SMIM8, SMN1, SMN2, SMNDC1, SMO, SMOC2, SMPD1, SMPD2, SMPD3, SMPDL3B,
SMS, SMTNL2, SMU1, SMUG1, SMYD2, SMYD4, SMYD5, SNAI1, SNAI3, SNAP29, SNAP91, SNCAIP, SNCB, SNED1, SNF8, SNHG11, SNHG4, SNORA10, SNORA13, SNORA14B, SNORA16A, SNORA26, SNORA3A, SNORA50C, SNORA57,
SNORA6, SNORA67, SNORA9, SNORD101, SNORD104, SNORD12C, SNORD139, SNORD18A, SNORD28, SNORD35B, SNORD45A, SNORD46, SNORD49A, SNORD49B, SNORD4A, SNORD50A, SNORD58A, SNORD58B, SNORD58C, SNORD59A, SNORD61, SNORD75, SNORD76, SNORD96A, SNPH,
SNRNP200, SNRNP25, SNRNP40, SNRNP48, SNRPC, SNRPD2, SNRPD3, SNRPE, SNTA1, SNX1, SNX10, SNX14, SNX15, SNX17, SNX19, SNX24, SNX25, SNX29, SNX30, SNX31, SNX32, SNX4, SNX8, SOCS4, SOCS6,
SOD3, SON, SORBS3, SORCS3, SORD, SORL1, SORT1, SOWAHA, SOWAHB, SOWAHC, SOWAHD, SOX11, SOX14, SOX2, SOX5, SOX9, SP140L, SP2, SP4, SP5, SPA17, SPAG16, SPAG17, SPAG4, SPAG5-AS1,
SPAG7, SPATA13, SPATA2, SPATA20, SPATA24, SPATA2L, SPATA32, SPATA33, SPATA4, SPATA7, SPATC1L, SPATS1, SPC24, SPC25, SPCS1, SPDYA, SPECC1, SPEF2, SPEG, SPG11, SPG21, SPG7, SPHK1, SPICE1, SPIN2A,
SPIN2B, SPIN3, SPIN4, SPINDOC, SPINK2, SPIRE1, SPIRE2, SPMIP4, SPMIP5, SPNS1, SPOCK3, SPOUT1, SPP1, SPPL2B, SPR, SPRING1, SPRY3, SPRYD3, SPRYD4, SPRYD7, SPTBN5, SPTLC1, SPTSSB, SPTY2D1, SQLE,
SRBD1, SRCAP, SRCIN1, SRD5A1, SRD5A2, SRD5A3, SREBF2, SREK1IP1, SRGAP2B, SRGN, SRP54, SRP68, SRP72, SRPRA, SRPX, SRRD, SRSF11, SRSF12, SRXN1, SSH2, SSH3, SSNA1, SSR4, SSRP1, SSTR3,
SSX2IP, ST20-MTHFS, ST3GAL1, ST3GAL3, ST3GAL4, ST3GAL5, ST3GAL6, ST6GALNAC3, ST7-AS1, ST7-OT4, ST8SIA1, ST8SIA2, ST8SIA4, ST8SIA5, ST8SIA6, STAG3L2, STAG3L3, STAG3L4, STAM2, STAMBPL1, STARD10, STARD13, STARD4, STARD5, STARD8,
STARD9, STAT6, STAU2, STC1, STEAP1, STEAP1B, STEAP3, STIL, STIMATE, STIMATE-MUSTN1, STK11IP, STK25, STK32A, STK32B, STK32C, STK33, STK36, STK39, STK40, STOX1, STPG2, STRADA, STRADB, STRBP, STRIP2,
STRN, STT3A, STT3B, STUM, STX11, STX17, STX18, STX1B, STX2, STX4, STX8, STXBP2, STXBP4, STXBP6, STYK1, STYX, STYXL1, SUCLA2, SUCLG2, SUGP1, SUGP2, SUGT1, SUGT1P1, SULF1, SULT1A1,
SULT4A1, SUMF1, SUMO3, SUOX, SUPT3H, SUPT4H1, SUPT6H, SUPT7L, SUPV3L1, SURF1, SUSD1, SUSD3, SUSD4, SUSD5, SUV39H1, SUV39H2, SUZ12, SUZ12P1, SV2C, SVIP, SWAP70, SWI5, SWSAP1, SWT1, SYBU,
SYCE2, SYCP2L, SYDE1, SYDE2, SYF2, SYK, SYMPK, SYN3, SYNC, SYNE4, SYNGR1, SYNPO, SYNRG, SYP, SYPL2, SYT13, SYT15, SYT17, SYT2, SYT3, SYT7, SYT9, SYTL2, SYTL4, SZT2,
TAB1, TAB2, TAC1, TACO1, TACR3, TADA1, TADA2A, TAF12, TAF13, TAF2, TAF3, TAF5L, TAF6L, TAF7, TAF9B, TAFA4, TAFAZZIN, TAGLN2, TALDO1, TAMM41, TANGO6, TAOK1, TAPBPL, TARBP2, TARS2,
TASOR, TASP1, TATDN1, TATDN3, TAX1BP3, TBC1D1, TBC1D13, TBC1D16, TBC1D19, TBC1D2, TBC1D22A, TBC1D24, TBC1D31, TBC1D32, TBC1D5, TBC1D7, TBC1D8, TBC1D8B, TBC1D9B, TBCB, TBCC, TBCD, TBK1, TBKBP1, TBL2,
TBR1, TBX20, TBX21, TBX6, TBXA2R, TBXT, TCAF2, TCAIM, TCEAL2, TCEAL6, TCEANC, TCF12, TCF24, TCF25, TCF3, TCHP, TCIRG1, TCTN1, TDP1, TDP2, TDRD10, TDRD7, TDRKH, TEAD2, TEC,
TECPR1, TECPR2, TEDC2, TEFM, TEKT1, TEKT2, TEKT3, TEKTL1, TEN1, TEN1-CDK3, TENT4B, TENT5A, TENT5D, TEP1, TEPSIN, TERF1, TESK1, TESMIN, TEX22, TEX261, TEX264, TEX30, TEX9, TF, TFAM,
TFAP2E, TFAP4, TFB1M, TFB2M, TFCP2L1, TFDP1, TFIP11, TFPI2, TFPT, TGFA, TGFB1I1, TGFB3, TGFBI, TGIF1, TGIF2-RAB5IF, TGS1, THADA, THAP10, THAP12, THAP3, THAP4, THAP7-AS1, THBD, THEM6, THEMIS2,
THG1L, THNSL1, THNSL2, THOC1, THOC2, THOC5, THOC7, THRB, THSD1P1, THUMPD3, THYN1, TIAM1, TICAM1, TICAM2, TICRR, TIGAR, TIGD7, TIMCC, TIMELESS, TIMM10, TIMM17B, TIMM21, TIMM23, TIMM29, TIMM8B,
TIMM9, TIMP2, TINCR, TINF2, TIPIN, TIRAP, TJAP1, TK1, TLCD2, TLCD3A, TLE1, TLE2, TLE6, TLK2, TLL2, TLR2, TLR3, TLR5, TM2D1, TM2D3, TM6SF1, TM6SF2, TM9SF1, TMBIM4, TMC4,
TMC5, TMC7, TMCC1, TMCC3, TMCO1, TMCO4, TMCO6, TMED2, TMED3, TMED4, TMED8, TMEFF1, TMEM101, TMEM106A, TMEM106B, TMEM108, TMEM116, TMEM117, TMEM120A, TMEM120B, TMEM121B, TMEM126A, TMEM127, TMEM128, TMEM130,
TMEM132E, TMEM135, TMEM138, TMEM140, TMEM143, TMEM145, TMEM147, TMEM14B, TMEM150C, TMEM151B, TMEM160, TMEM161B, TMEM167A, TMEM167B, TMEM169, TMEM17, TMEM170B, TMEM171, TMEM177, TMEM179B, TMEM18, TMEM181, TMEM183A, TMEM183BP, TMEM185A,
TMEM185B, TMEM192, TMEM196, TMEM200B, TMEM201, TMEM203, TMEM204, TMEM208, TMEM209, TMEM216, TMEM219, TMEM221, TMEM223, TMEM229B, TMEM232, TMEM234, TMEM237, TMEM240, TMEM243, TMEM25, TMEM250, TMEM255B, TMEM258, TMEM26, TMEM260,
TMEM266, TMEM267, TMEM268, TMEM272, TMEM35A, TMEM37, TMEM38B, TMEM39B, TMEM42, TMEM44, TMEM45A, TMEM50A, TMEM50B, TMEM52, TMEM53, TMEM54, TMEM59, TMEM59L, TMEM60, TMEM61, TMEM63A, TMEM63C, TMEM67, TMEM68, TMEM72-AS1,
TMEM74, TMEM80, TMEM86A, TMEM87A, TMEM87B, TMEM8B, TMEM9, TMEM97, TMEM9B, TMLHE, TMPPE, TMPRSS12, TMPRSS2, TMSB15A, TMSB15B, TMT1B, TMTC2, TMTC4, TMUB2, TMX1, TMX2, TMX2-CTNND1, TNFAIP1, TNFAIP8, TNFRSF11A,
TNFRSF11B, TNFRSF13C, TNFRSF19, TNFRSF1B, TNFSF12, TNFSF12-TNFSF13, TNFSF15, TNFSF9, TNIK, TNK1, TNR, TNRC6B, TNS2, TOM1L1, TOMM20L, TOMM22, TOMM40, TOMM6, TOMM7, TOMM70, TONSL, TOP1MT, TOP2A, TOP3A, TOP6BL,
TOPBP1, TOR2A, TOR3A, TOR4A, TOX4, TP53BP1, TP53BP2, TP53INP1, TP53INP2, TP53TG1, TP73, TPCN1, TPD52, TPD52L2, TPGS1, TPGS2, TPMT, TPP1, TPPP, TPPP3, TPR, TPRKB, TPST2, TPTE2P1, TPX2,
TRABD, TRADD, TRAF1, TRAF3IP2-AS1, TRAF7, TRAIP, TRAK1, TRAK2, TRAM1L1, TRAP1, TRAPPC11, TRAPPC13, TRAPPC2, TRAPPC2B, TRAPPC2L, TRAPPC4, TRAPPC8, TRERF1, TRHDE, TRIAP1, TRIM13, TRIM14, TRIM17, TRIM2, TRIM21,
TRIM23, TRIM25, TRIM32, TRIM37, TRIM38, TRIM44, TRIM45, TRIM46, TRIM52, TRIM58, TRIM59, TRIM6, TRIM6-TRIM34, TRIM68, TRIOBP, TRIP12, TRIP6, TRMO, TRMT10B, TRMT11, TRMT13, TRMT1L, TRMT2A, TRMT5, TRMT6,
TRNAU1AP, TRNT1, TROAP, TRPA1, TRPC1, TRPC3, TRPC4, TRPT1, TRPV4, TRUB2, TSACC, TSC1, TSC2, TSEN15, TSEN2, TSEN34, TSG101, TSGA10, TSHR, TSLIG3A, TSLIG3C, TSN, TSNARE1, TSNAX, TSNAX-DISC1,
TSPAN11, TSPAN15, TSPAN17, TSPAN19, TSPAN2, TSPAN33, TSPAN4, TSPAN6, TSPAN9, TSR2, TSR3, TST, TSTD2, TTBK2, TTC12, TTC13, TTC14, TTC17, TTC21B, TTC22, TTC23L, TTC27, TTC28, TTC29, TTC3,
TTC38, TTC39A, TTC4, TTC5, TTC7A, TTC8, TTF2, TTI2, TTK, TTLL1, TTLL13, TTLL3, TTLL5, TTLL6, TTLL7, TTLL9, TTPA, TTPAL, TUBA1B, TUBA1C, TUBA4A, TUBA8, TUBB2B, TUBD1, TUBE1,
TUBG1, TUBGCP3, TUBGCP4, TUBGCP5, TUFM, TUFT1, TUG1, TULP3, TUT1, TUT4, TVP23B, TWF1, TWIST2, TWSG1, TXN2, TXNDC16, TXNDC17, TXNRD1, TYK2, TYMS, TYMSOS, TYRO3, TYW2, TYW3, TYW5,
U2AF1, U2AF1L4, U2SURP, UAP1L1, UBA6, UBA7, UBAC2-AS1, UBAP2L, UBE2C, UBE2D3, UBE2D4, UBE2E2, UBE2L6, UBE2Q2P1, UBE2Q2P2, UBE2QL1, UBE2V1, UBE2V2, UBE2W, UBE4A, UBL4A, UBL5, UBL7, UBLCP1, UBN1,
UBP1, UBR4, UBR7, UBTD1, UBXN1, UBXN10, UBXN8, UCKL1, UCP1, UCP2, UFC1, UFD1, UFL1, UFSP1, UFSP2, UGGT1, UGGT2, UHRF1, ULBP2, ULBP3, ULK3, ULK4, UNC13B, UNC50, UNC5A,
UNC80, UNC93B1, UNK, UPB1, UPF3A, UPK3A, UQCC1, UQCC3, UQCR10, UQCR11, UQCRC2, UQCRQ, URB2, URGCP, USE1, USF2, USH1C, USH1G, USO1, USP13, USP18, USP2, USP20, USP24, USP30,
USP34, USP35, USP4, USP43, USP46, USP49, USP5, USP51, USPL1, UTP15, UTP18, UTP20, UTP25, UTP3, UTP4, UXS1, VAMP1, VAMP3, VAMP4, VAMP7, VANGL1, VANGL2, VAPB, VASH1, VAV2,
VAV3, VAX2, VCF1, VCF2, VCPKMT, VDAC3, VEGFB, VEGFC, VEZT, VGLL2, VIPR2, VIRMA, VMA12, VMA21, VMP1, VPS11, VPS13B, VPS16, VPS18, VPS25, VPS26A, VPS26B, VPS26C, VPS28, VPS33A,
VPS33B, VPS35L, VPS37C, VPS37D, VPS39, VPS41, VPS50, VPS53, VPS54, VRK3, VSIG10, VSIR, VSNL1, VSTM2A, VSTM4, VSTM5, VTA1, VTI1A, VTRNA1-1, VTRNA2-1, VWA1, VWA2, VWA3B, VWA5A, VWA5B2,
VWA8, VXN, WAPL, WARS1, WARS2, WASF1, WASF3, WASH2P, WASH5P, WASHC2A, WASHC2C, WASHC3, WASHC5, WBP11, WBP1L, WBP2, WBP2NL, WDFY3, WDHD1, WDPCP, WDR12, WDR13, WDR17, WDR19, WDR20,
WDR25, WDR27, WDR3, WDR31, WDR35, WDR37, WDR38, WDR4, WDR45, WDR48, WDR5, WDR53, WDR54, WDR55, WDR5B, WDR6, WDR7, WDR72, WDR75, WDR76, WDR77, WDR83, WDR83OS, WDR89, WDR90,
WDR91, WDR93, WDSUB1, WFDC1, WFS1, WIPF1, WNK2, WNK3, WNK4, WNT10A, WNT3A, WNT4, WNT6, WNT7B, WNT9B, WSB2, WSCD1, WSCD2, WWOX, XAB2, XK, XKR8, XKR9, XKRX, XPC,
XPNPEP1, XPO4, XPO5, XRCC1, XRCC2, XRCC4, XRCC6, XTBD1, XXYLT1, XYLB, YAE1, YBEY, YBX1, YBX2, YBX3P1, YEATS4, YIF1A, YIPF1, YIPF2, YIPF3, YIPF6, YJEFN3, YME1L1, YPEL1, YPEL2,
YPEL3, YRDC, YTHDC2, YWHAH-AS1, ZAR1, ZBBX, ZBED3, ZBED8, ZBTB1, ZBTB2, ZBTB21, ZBTB24, ZBTB26, ZBTB35, ZBTB40, ZBTB41, ZBTB42, ZBTB44, ZBTB45, ZBTB48, ZBTB49, ZBTB6, ZBTB7B, ZBTB8B, ZC2HC1A,
ZC2HC1C, ZC3H12C, ZC3H13, ZC3H15, ZC3H3, ZC3H6, ZC3H8, ZC3HAV1L, ZC3HC1, ZCCHC10, ZCCHC12, ZCCHC14, ZCCHC17, ZCCHC18, ZCCHC7, ZCCHC9, ZDHHC1, ZDHHC11, ZDHHC12, ZDHHC15, ZDHHC16, ZDHHC2, ZDHHC21, ZDHHC23, ZDHHC24,
ZDHHC3, ZDHHC4, ZDHHC6, ZDHHC7, ZDHHC8, ZDHHC8BP, ZEB1, ZER1, ZFAND4, ZFAS1, ZFAT, ZFHX3, ZFP14, ZFP2, ZFP28, ZFP3, ZFP30, ZFP37, ZFP62, ZFP69, ZFP69B, ZFP90, ZFP91, ZFP91-CNTF, ZFPL1,
ZFPM2, ZFTA, ZFYVE28, ZFYVE9, ZHX2, ZIC3, ZIK1, ZIM2, ZKSCAN2, ZKSCAN7, ZKSCAN8, ZMAT4, ZMYM1, ZMYM5, ZMYND10, ZMYND11, ZMYND12, ZMYND19, ZNF10, ZNF106, ZNF107, ZNF112, ZNF114, ZNF132, ZNF133,
ZNF134, ZNF138, ZNF14, ZNF140, ZNF141, ZNF142, ZNF143, ZNF148, ZNF154, ZNF160, ZNF169, ZNF17, ZNF18, ZNF180, ZNF182, ZNF189, ZNF197, ZNF20, ZNF202, ZNF204P, ZNF211, ZNF213, ZNF214, ZNF22, ZNF22-AS1,
ZNF221, ZNF222, ZNF223, ZNF225, ZNF229, ZNF23, ZNF230, ZNF232, ZNF234, ZNF235, ZNF24, ZNF25, ZNF250, ZNF252P, ZNF252P-AS1, ZNF254, ZNF256, ZNF257, ZNF263, ZNF266, ZNF268, ZNF271P, ZNF273, ZNF274, ZNF275,
ZNF28, ZNF284, ZNF285, ZNF286B, ZNF287, ZNF296, ZNF300, ZNF300P1, ZNF32, ZNF321P, ZNF322, ZNF324B, ZNF331, ZNF333, ZNF334, ZNF33A, ZNF33B, ZNF341, ZNF346, ZNF35, ZNF350, ZNF354C, ZNF358, ZNF365, ZNF367,
ZNF382, ZNF385A, ZNF385B, ZNF391, ZNF396, ZNF397, ZNF398, ZNF408, ZNF41, ZNF414, ZNF418, ZNF420, ZNF425, ZNF426, ZNF428, ZNF43, ZNF431, ZNF432, ZNF433, ZNF436-AS1, ZNF438, ZNF44, ZNF442, ZNF443, ZNF444,
ZNF446, ZNF45, ZNF451, ZNF454, ZNF461, ZNF462, ZNF467, ZNF468, ZNF470, ZNF471, ZNF473, ZNF48, ZNF480, ZNF484, ZNF488, ZNF490, ZNF491, ZNF492, ZNF496, ZNF497, ZNF501, ZNF502, ZNF506, ZNF510, ZNF511,
ZNF513, ZNF514, ZNF517, ZNF518B, ZNF519, ZNF525, ZNF527, ZNF528, ZNF529, ZNF530, ZNF543, ZNF544, ZNF546, ZNF547, ZNF549, ZNF555, ZNF556, ZNF557, ZNF559-ZNF177, ZNF561, ZNF562, ZNF564, ZNF566, ZNF568, ZNF571,
ZNF572, ZNF573, ZNF577, ZNF578, ZNF582, ZNF585A, ZNF585B, ZNF589, ZNF592, ZNF594, ZNF597, ZNF600, ZNF605, ZNF608, ZNF610, ZNF611, ZNF613, ZNF614, ZNF615, ZNF619, ZNF620, ZNF621, ZNF622, ZNF623, ZNF624,
ZNF629, ZNF630, ZNF653, ZNF658, ZNF660, ZNF664, ZNF664-RFLNA, ZNF671, ZNF672, ZNF674, ZNF677, ZNF682, ZNF684, ZNF687, ZNF689, ZNF69, ZNF691, ZNF695, ZNF697, ZNF70, ZNF700, ZNF701, ZNF702P, ZNF706, ZNF71,
ZNF710, ZNF717, ZNF721, ZNF724, ZNF726, ZNF74, ZNF747, ZNF749, ZNF75A, ZNF75D, ZNF76, ZNF761, ZNF763, ZNF765, ZNF767P, ZNF77, ZNF772, ZNF774, ZNF775, ZNF777, ZNF778, ZNF780B, ZNF781, ZNF783, ZNF784,
ZNF785, ZNF786, ZNF788P, ZNF789, ZNF79, ZNF790, ZNF791, ZNF793, ZNF8, ZNF800, ZNF804A, ZNF804B, ZNF808, ZNF81, ZNF813, ZNF815P, ZNF816, ZNF816-ZNF321P, ZNF823, ZNF829, ZNF833P, ZNF836, ZNF837, ZNF84, ZNF845,
ZNF846, ZNF853, ZNF862, ZNF875, ZNF878, ZNF879, ZNF880, ZNF883, ZNF92, ZNF99, ZNFX1, ZNG1C, ZNG1E, ZNHIT1, ZNRF2P1, ZPBP, ZPR1, ZRANB3, ZRSR2, ZSCAN1, ZSCAN16, ZSCAN2, ZSCAN20, ZSCAN21, ZSCAN22,
ZSCAN25, ZSCAN30, ZSCAN31, ZSWIM1, ZSWIM2, ZSWIM3, ZSWIM4, ZSWIM5, ZWINT, ZYG11B, ZZEF1, ZZZ3
